Organism: Mus musculus
Source: Gene Ontology annotations
Aspect: biological process
Evidence codes: IEA electronic annotation; IMP mutant phenotype; ISO sequence orthology

Genes annotated directly (3):
- Parp14 (poly (ADP-ribose) polymerase family, member 14): involved in, IMP PMID:27796300; IEA; ISO
- Cd40 (CD40 antigen): involved in, IEA; ISO
- Cd300lf (CD300 molecule like family member F): involved in, IMP PMID:26124135

GO term: positive regulation of interleukin-4-mediated signaling pathway
Any process that activates or increases the frequency, rate or extent of interleukin-4-mediated signaling pathway.
Identifier: GO:1902216
Synonyms: positive regulation of IL-4-mediated signaling pathway; positive regulation of interleukin-4-mediated signalling pathway; up regulation of IL-4-mediated signaling pathway; up regulation of interleukin-4-mediated signaling pathway; up regulation of interleukin-4-mediated signalling pathway; up-regulation of IL-4-mediated signaling pathway
Parent terms: is a positive regulation of cytokine-mediated signaling pathway; is a regulation of interleukin-4-mediated signaling pathway
Regulates: positively regulates interleukin-4-mediated signaling pathway
